GO term: DNA repair
Species: Bos taurus
Database: Gene Ontology annotations
Description: The process of restoring DNA after damage. Genomes are subject to damage by chemical and physical agents in the environment (e.g. UV and ionizing radiations, chemical mutagens, fungal and bacterial toxins, etc.) and by free radicals or alkylating agents endogenously generated in metabolism. DNA is also damaged because of errors during its replication. A variety of different DNA repair pathways have been reported that include direct reversal, base excision repair, nucleotide excision repair, photoreactivation, bypass, double-strand break repair pathway, and mismatch repair pathway.
Identifier: GO:0006281
Parent terms: is a DNA metabolic process; is a DNA damage response
Child terms with annotated genes: single strand break repair (11); recombinational repair (76); DNA synthesis involved in DNA repair (10); base-excision repair (28); nucleotide-excision repair (40); pyrimidine dimer repair (1); mismatch repair (14); double-strand break repair (149); DNA alkylation repair (5); interstrand cross-link repair (32); mitochondrial DNA repair (5); DNA replication proofreading (2); UV-damage excision repair (8); protein-DNA covalent cross-linking repair (5)
Aspect: biological process
Evidence codes: IBA biological aspect of ancestor; IEA electronic annotation; ISS sequence or structural similarity

Genes annotated directly (7):
- INIP (INTS3 and NABP interacting protein): involved in, IEA; ISS; IBA
- ZRANB3 (zinc finger RANBP2-type containing 3): involved in, ISS; IBA; IEA
- ERCC3 (ERCC excision repair 3, TFIIH core complex helicase subunit): involved in, ISS; IEA
- PARK7 (Parkinsonism associated deglycase): involved in, ISS; IEA
- USP3 (ubiquitin specific peptidase 3): involved in, IBA; IEA
- RFC3 (replication factor C subunit 3): involved in, IBA; IEA
- PWWP3A (PWWP domain containing 3A, DNA repair factor): involved in, ISS; IBA

Genes annotated directly: involved in, IEA; ISS (4):
ADPRS, APEX1, CENPS, KMT5B

Genes annotated directly: involved in, IBA (16):
- BARD1 (BRCA1 associated RING domain 1)
- DDB1 (damage specific DNA binding protein 1)
- ERCC6L (ERCC excision repair 6 like, spindle assembly checkpoint helicase)
- FEN1 (flap structure-specific endonuclease 1)
- MAD2L2 (mitotic arrest deficient 2 like 2)
- RAD1 (RAD1 checkpoint DNA exonuclease)
- RFC2 (replication factor C subunit 2)
- RFC4 (replication factor C subunit 4)
- RFC5 (replication factor C subunit 5)
- RMI2 (RecQ mediated genome instability 2)
- SMARCAL1 (SWI/SNF related, matrix associated, actin dependent regulator of chromatin, subfamily a like 1)
- TIMELESS (timeless circadian regulator)
- TOP3B (DNA topoisomerase III beta)
- UBE2B (ubiquitin conjugating enzyme E2 B)
- UBE2U (ubiquitin conjugating enzyme E2 U)
- WDHD1 (WD repeat and HMG-box DNA binding protein 1)

Genes annotated directly: involved in, IEA (109):
- A0A3Q1MFW6
- A0A3Q1MGF7
- A0AAA9TRL7
- ALKBH1 (alkB homolog 1, histone H2A dioxygenase)
- ALKBH2 (alkB homolog 2, alpha-ketoglutarate dependent dioxygenase)
- APEX2 (apurinic/apyrimidinic endodeoxyribonuclease 2)
- ATM (ATM serine/threonine kinase)
- BACH1 (BTB domain and CNC homolog 1)
- BLM (BLM RecQ like helicase)
- BRCA1 (BRCA1 DNA repair associated)
- BRCA2 (BRCA2 DNA repair associated)
- BRCC3 (BRCA1/BRCA2-containing complex subunit 3)
- BRIP1 (BRCA1 interacting helicase 1)
- CENPX (centromere protein X)
- CHD1L (chromodomain helicase DNA binding protein 1 like)
- CHEK1 (checkpoint kinase 1)
- CHRNA4 (cholinergic receptor nicotinic alpha 4 subunit)
- DCLRE1A (DNA cross-link repair 1A)
- DMAP1 (DNA methyltransferase 1 associated protein 1)
- DMC1 (DNA meiotic recombinase 1)
- DNTT (DNA nucleotidylexotransferase)
- DOT1L (DOT1 like histone lysine methyltransferase)
- EEPD1 (endonuclease/exonuclease/phosphatase family domain containing 1)
- EME1 (essential meiotic structure-specific endonuclease 1)
- EME2 (essential meiotic structure-specific endonuclease subunit 2)
- ERCC1 (ERCC excision repair 1, endonuclease non-catalytic subunit)
- ERCC4 (ERCC excision repair 4, endonuclease catalytic subunit)
- ERCC6 (ERCC excision repair 6, chromatin remodeling factor)
- EXO1 (exonuclease 1)
- FAN1 (FANCD2 and FANCI associated nuclease 1)
- FANCD2 (FA complementation group D2)
- FANCI (FA complementation group I)
- FANCL (FA complementation group L)
- FANCM (FA complementation group M)
- FMR1 (Fragile X messenger ribonucleoprotein 1)
- GTF2H2 (general transcription factor IIH, polypeptide 2, 44kDa)
- HINFP (histone H4 transcription factor)
- HUS1 (HUS1 checkpoint clamp component)
- INTS3 (integrator complex subunit 3)
- KIF22 (kinesin family member 22)
- KMT5C (lysine methyltransferase 5C)
- LIG1 (DNA ligase 1)
- LIG3 (DNA ligase 3)
- LIG4 (DNA ligase 4)
- MACROH2A1 (macroH2A.1 histone)
- MBD4 (methyl-CpG binding domain 4, DNA glycosylase)
- MGMT (O-6-methylguanine-DNA methyltransferase)
- MSH2 (mutS homolog 2)
- MSH3 (mutS homolog 3)
- MUS81 (MUS81 structure-specific endonuclease subunit)
- MUTYH (mutY DNA glycosylase)
- NBN (nibrin)
- NEIL1 (nei like DNA glycosylase 1)
- NEIL3 (nei like DNA glycosylase 3)
- NOP53 (NOP53 ribosome biogenesis factor)
- NSMCE1 (NSE1 homolog, SMC5-SMC6 complex component)
- NTHL1 (nth like DNA glycosylase 1)
- OGG1 (8-oxoguanine DNA glycosylase)
- PARP2 (poly(ADP-ribose) polymerase 2)
- PARP3 (poly(ADP-ribose) polymerase family member 3)
- PIF1 (PIF1 5'-to-3' DNA helicase)
- PNKP (polynucleotide kinase 3'-phosphatase)
- POLB (DNA polymerase beta)
- POLE (DNA polymerase epsilon, catalytic subunit)
- POLH (DNA polymerase eta)
- POLI (DNA polymerase iota)
- POLK (DNA polymerase kappa)
- POLL (DNA polymerase lambda)
- POLM (DNA polymerase mu)
- POLN (DNA polymerase nu)
- PRKDC (protein kinase, DNA-activated, catalytic subunit)
- RAD17 (RAD17 checkpoint clamp loader component)
- RAD18 (RAD18 E3 ubiquitin protein ligase)
- RAD50 (RAD50 double strand break repair protein)
- RAD51 (RAD51 recombinase)
- RAD51B (RAD51 paralog B)
- RAD51C (RAD51 paralog C)
- RAD51D (RAD51 paralog D)
- RAD52 (RAD52 homolog, DNA repair protein)
- RAD9A (RAD9 checkpoint clamp component A)
- RECQL (RecQ like helicase)
- RECQL5 (RecQ like helicase 5)
- REV1 (REV1 DNA directed polymerase)
- REV3L (REV3 like, DNA directed polymerase zeta catalytic subunit)
- REXO4 (REX4 homolog, 3'-5' exonuclease)
- RFC1 (replication factor C subunit 1)
- RPA1 (replication protein A1)
- RPA3 (replication protein A3)
- RRM1 (ribonucleotide reductase catalytic subunit M1)
- RRM2 (ribonucleotide reductase regulatory subunit M2)
- RTEL1 (regulator of telomere elongation helicase 1)
- SLX1A (structure-specific endonuclease subunit SLX1A)
- SLX4 (SLX4 structure-specific endonuclease subunit)
- SMARCA5 (SWI/SNF related, matrix associated, actin dependent regulator of chromatin, subfamily a, member 5)
- SPRTN (SprT-like N-terminal domain)
- SUPT16H (SPT16 homolog, facilitates chromatin remodeling subunit)
- TDP1 (tyrosyl-DNA phosphodiesterase 1)
- TREX1 (three prime repair exonuclease 1)
- TRIM28 (tripartite motif containing 28)
- UBE2A (ubiquitin conjugating enzyme E2 A)
- UIMC1 (ubiquitin interaction motif containing 1)
- UNG (uracil DNA glycosylase)
- UVRAG (UV radiation resistance associated)
- WRN (WRN RecQ like helicase)
- WRNIP1 (WRN helicase interacting protein 1)
- XPA (XPA, DNA damage recognition and repair factor)
- XRCC2 (X-ray repair cross complementing 2)
- XRCC3 (X-ray repair cross complementing 3)
- ZBTB1 (zinc finger and BTB domain containing 1)

Genes annotated directly: involved in, IEA; IBA (6):
- ALKBH3 (alkB homolog 3, alpha-ketoglutarate dependent dioxygenase)
- RAD9B (RAD9 checkpoint clamp component B)
- EID3 (EP300 interacting inhibitor of differentiation 3)
- NSMCE4A (NSE4 homolog A, SMC5-SMC6 complex component)
- INO80 (INO80 complex ATPase subunit)
- DDB2 (damage specific DNA binding protein 2)

Genes annotated directly: involved in, ISS (6):
- NABP2 (nucleic acid binding protein 2)
- NPM1 (nucleophosmin 1)
- PSME4 (proteasome activator subunit 4)
- UBE2T (ubiquitin conjugating enzyme E2 T)
- VCP (valosin containing protein)
- ZNF668 (zinc finger protein 668)

Further genes annotated to more specific terms (168):
A0A3Q1LND7, ABRAXAS1, ACTR5, ACTR8, ANKLE1, AP5S1, AP5Z1, APLF, APTX, ASCC3, ASTE1, ATR, AUNIP, BABAM1, BABAM2, BRME1, C10H14orf39, CDC45, CDKN2D, CETN2, CHD4, CHEK2, CNOT12, COMMD1, CSNK2A1,
CSNK2A2, CUL4B, CYREN, DCLRE1B, DDX1, DNA2, DTX3L, ELOF1, ERCC2, ERCC6L2, ERCC8, EXD2, EXO5, FAAP100, FAAP20, FAAP24, FAM111B, FANCA, FANCB, FANCC, FANCE, FANCF, FANCG, FBH1, FIGNL1,
FIRRM, FTO, GEN1, GGN, GINS4, GTF2H1, GTF2H3, GTF2H4, GTF2H5, HELLS, HELQ, HMCES, HMGA2, HMGB1, HPF1, HROB, HSF2BP, HUWE1, KAT5, KDM2A, MBTD1, MC1R, MCM3, MCM5, MCM6,
MCM7, MCM8, MCM9, MEIOC, METTL21E, MGME1, MLH1, MLH3, MMS22L, MNAT1, MPG, MPND, MRE11, MSH4, MSH5, MSH6, MTA1, NABP1, NEIL2, NEURL4, NHEJ1, NIPBL, NSMCE2, NUCKS1, OTUD4,
PALB2, PARP1, PARP9, PAXX, PCNA, PLK1, PMS1, PMS2, POLD1, POLD3, POLD4, POLG, POLQ, POLR2I, PPP4C, PRIMPOL, PRPF19, RAD21, RAD23A, RAD23B, RAD51AP1, RAD54L, RBBP8, REC8, RFWD3,
RHNO1, RMI1, RNASEH2A, RNF138, RNF168, RNF169, RNF8, SAMHD1, SEM1, SETD2, SETX, SFR1, SIRT1, SIRT6, SMARCAD1, SMC6, SMCHD1, SMUG1, SPATA22, SWI5, SWSAP1, TDG, TDP2, TNP1, TONSL,
TOP3A, TP53, TP53BP1, USP47, UVSSA, WDR48, XAB2, XNDC1, XPC, XRCC1, XRCC4, XRCC5, XRCC6, YY1, ZCWPW1, ZFYVE26, ZGRF1, ZMYND8
